# PD227175

Organism: Homo sapiens
Source: Probes & Drugs

Targets (7):
- MAPT (microtubule associated protein tau): biochemical pActivity 5.0
- AGTR1 (angiotensin II receptor type 1): biochemical pActivity 5.81
- HSF1 (heat shock transcription factor 1): cellular pActivity 4.73
- TGR: biochemical pActivity 5.05
- RORC (RAR related orphan receptor C): biochemical pActivity 4.45
- NTSR1 (neurotensin receptor 1): biochemical pActivity 5.23
- HTT (huntingtin): biochemical pActivity 4.45
